3-phosphoinositide-dependent protein kinase activity
Gallus gallus, Gene Ontology annotations

Phosphatidylinositol-3-phosphate-dependent catalysis of the reaction: ATP + a protein = ADP + a phosphoprotein.

Identifier: GO:0004676
Synonyms: phosphatidylinositol-3-phosphate protein kinase activity
Parent terms: is a protein serine/threonine kinase activity
Aspect: molecular function
Evidence codes: IEA electronic annotation

Genes annotated directly (1):
- PDPK1 (3-phosphoinositide dependent protein kinase 1): enables, IEA
